Gene list: PMC10195082-elife-82057-supp1.xlsx-RNAseq DUX4-CTD-DUX4CTD geneName DUX4
Species: Homo sapiens
Database: Enrichr library Rummagene transcription factors
Study: PMC10195082
Set type: gene sets mined from supplementary tables of open-access papers
Resource: https://rummagene.com/

Genes (112):
- A2M (alpha-2-macroglobulin)
- ABTB3 (ankyrin repeat and BTB domain containing 3)
- ACSL5 (acyl-CoA synthetase long chain family member 5)
- APOBEC3B (apolipoprotein B mRNA editing enzyme catalytic subunit 3B)
- APOBEC3D (apolipoprotein B mRNA editing enzyme catalytic subunit 3D)
- APOBEC3F (apolipoprotein B mRNA editing enzyme catalytic subunit 3F)
- APOBEC3G (apolipoprotein B mRNA editing enzyme catalytic subunit 3G)
- APOBEC3H (apolipoprotein B mRNA editing enzyme catalytic subunit 3H)
- APOL1 (apolipoprotein L1)
- APOL2 (apolipoprotein L2)
- APOL3 (apolipoprotein L3)
- APOL4 (apolipoprotein L4)
- APOL6 (apolipoprotein L6)
- ASS1 (argininosuccinate synthase 1)
- ATF3 (activating transcription factor 3)
- BATF2 (basic leucine zipper ATF-like transcription factor 2)
- BOC (BOC cell adhesion associated, oncogene regulated)
- BST2 (bone marrow stromal cell antigen 2)
- C1R (complement C1r)
- C1S (complement C1s)
- C4A (complement C4A (Chido/Rodgers blood group))
- C4B (complement C4B (Chido/Rodgers blood group))
- C4B_2 (complement component 4B (Chido/Rodgers blood group), copy 2)
- CASP1 (caspase 1)
- CD74 (CD74 molecule)
- CIITA (class II major histocompatibility complex transactivator)
- CSF1 (colony stimulating factor 1)
- CTSS (cathepsin S)
- CXCL9 (C-X-C motif chemokine ligand 9)
- DCN (decorin)
- DDX60 (DExD/H-box helicase 60)
- DGKG (diacylglycerol kinase gamma)
- DHX58 (DExH-box helicase 58)
- DTX3L (deltex E3 ubiquitin ligase 3L)
- EPSTI1 (epithelial stromal interaction 1)
- FBXO6 (F-box protein 6)
- FGF13 (fibroblast growth factor 13)
- GBP1 (guanylate binding protein 1)
- GBP2 (guanylate binding protein 2)
- GBP3 (guanylate binding protein 3)
- GBP5 (guanylate binding protein 5)
- GSAP (gamma-secretase activating protein)
- HAPLN1 (hyaluronan and proteoglycan link protein 1)
- HAPLN3 (hyaluronan and proteoglycan link protein 3)
- HELZ2 (helicase with zinc finger 2)
- HERC6 (HECT and RLD domain containing E3 ubiquitin protein ligase family member 6)
- HLA-DRA (major histocompatibility complex, class II, DR alpha)
- HLA-DRB1 (major histocompatibility complex, class II, DR beta 1)
- HLA-DRB3 (major histocompatibility complex, class II, DR beta 3)
- HLA-DRB4 (major histocompatibility complex, class II, DR beta 4)
- HLA-DRB5 (major histocompatibility complex, class II, DR beta 5)
- ICAM1 (intercellular adhesion molecule 1)
- IDO1 (indoleamine 2,3-dioxygenase 1)
- IFI35 (interferon induced protein 35)
- IFI44L (interferon induced protein 44 like)
- IFIH1 (interferon induced with helicase C domain 1)
- IFIT1 (interferon induced protein with tetratricopeptide repeats 1)
- IFIT1B (interferon induced protein with tetratricopeptide repeats 1B)
- IFIT2 (interferon induced protein with tetratricopeptide repeats 2)
- IFIT3 (interferon induced protein with tetratricopeptide repeats 3)
- IFITM1 (interferon induced transmembrane protein 1)
- IFITM3 (interferon induced transmembrane protein 3)
- IL15RA (interleukin 15 receptor subunit alpha)
- IL18BP (interleukin 18 binding protein)
- IL31RA (interleukin 31 receptor A)
- IRF1 (interferon regulatory factor 1)
- ISG15 (ISG15 ubiquitin like modifier)
- ISG20 (interferon stimulated exonuclease gene 20)
- ITGA2 (integrin subunit alpha 2)
- ITK (IL2 inducible T cell kinase)
- LAP3 (leucine aminopeptidase 3)
- LRATD1 (LRAT domain containing 1)
- MDGA1 (MAM domain containing glycosylphosphatidylinositol anchor 1)
- MLKL (mixed lineage kinase domain like pseudokinase)
- MUC1 (mucin 1, cell surface associated)
- MX1 (MX dynamin like GTPase 1)
- MX2 (MX dynamin like GTPase 2)
- NLRC5 (NLR family CARD domain containing 5)
- OAS1 (2'-5'-oligoadenylate synthetase 1)
- OAS2 (2'-5'-oligoadenylate synthetase 2)
- OAS3 (2'-5'-oligoadenylate synthetase 3)
- OASL (2'-5'-oligoadenylate synthetase like)
- PARP12 (poly(ADP-ribose) polymerase family member 12)
- PARP14 (poly(ADP-ribose) polymerase family member 14)
- PARP9 (poly(ADP-ribose) polymerase family member 9)
- PSMB10 (proteasome 20S subunit beta 10)
- PSMB8 (proteasome 20S subunit beta 8)
- RTP4 (receptor transporter protein 4)
- SAMD9L (sterile alpha motif domain containing 9 like)
- SAMHD1 (SAM and HD domain containing deoxynucleoside triphosphate triphosphohydrolase 1)
- SECTM1 (secreted and transmembrane 1)
- SERPING1 (serpin family G member 1)
- SLAMF8 (SLAM family member 8)
- SLC15A3 (solute carrier family 15 member 3)
- SLC2A5 (solute carrier family 2 member 5)
- SP110 (SP110 nuclear body protein)
- SQOR (sulfide quinone oxidoreductase)
- STAT1 (signal transducer and activator of transcription 1)
- TAP1 (transporter 1, ATP binding cassette subfamily B member)
- TAP2 (transporter 2, ATP binding cassette subfamily B member)
- TLR3 (toll like receptor 3)
- TMEM140 (transmembrane protein 140)
- TNFAIP2 (TNF alpha induced protein 2)
- TNFRSF14 (TNF receptor superfamily member 14)
- TNFSF13B (TNF superfamily member 13b)
- TYMP (thymidine phosphorylase)
- UBA7 (ubiquitin like modifier activating enzyme 7)
- UBE2L6 (ubiquitin conjugating enzyme E2 L6)
- USP18 (ubiquitin specific peptidase 18)
- USP41P (ubiquitin specific peptidase 41, pseudogene)
- WARS1 (tryptophanyl-tRNA synthetase 1)
- XAF1 (XIAP associated factor 1)
